# protein deacetylation (GO:0006476)

Organism: Caenorhabditis elegans
Source: WormEnrichr library GO Biological Process 2018
Set type: genes annotated to a Gene Ontology biological process

Genes (13):
hda-1, F10E7.11, hda-4, sir-2.4, mrg-1, hda-2, sin-3, T07F8.4, hda-10, cec-7, sir-2.1, hda-3, lin-40
